Organism: Homo sapiens
Source: miEAA, miRPathDB GO Biological process mature

microRNAs (1):
- hsa-miR-1302

microRNA set: axonemal dynein complex assembly
